Organism: Drosophila melanogaster
Source: TransmiR v3, ChIP-seq

Level 1: binding at a predicted promoter (2):
dme-mir-10404 dme-mir-4958

Transcription factor: foxo (forkhead box, sub-group O)
